Organism: Mus musculus
Source: Alliance of Genome Resources disease annotations
Evidence codes: IEA electronic annotation

Associated genes (1):
- Gldc: implicated via orthology, IEA based on GLDC (Hsa)

Disease: glycine encephalopathy 1
A glycine encephalopathy that has material basis in homozygous or compound heterozygous mutation in the GLDC gene, a member of the mitochondrial glycine cleavage system that encodes the P protein, on chromosome 9p24.
Identifier: DOID:0070616
Synonyms: GCE1
Parent terms: is a glycine encephalopathy
